GO term: induction of programmed cell death
Species: Arabidopsis thaliana
Database: Gene Ontology annotations
Description: A process which directly activates any of the steps required for programmed cell death.
Identifier: GO:0012502
Parent terms: is a positive regulation of programmed cell death
Aspect: biological process
Evidence codes: IBA biological aspect of ancestor; IMP mutant phenotype

Genes annotated directly (2):
- BAG6 (BCL-2-associated athanogene 6): acts upstream of or within, IMP PMID:16003391 | involved in, IBA
- AT1G47370 (Toll-Interleukin-Resistance (TIR) domain family protein): involved in, IMP PMID:35597242
